Regulon: AT5G61620 binding targets
Species: Arabidopsis thaliana
Database: Plant Cistrome DAP-seq (O'Malley et al. 2016)
Family: MYBrelated
Product: myb-like transcription factor family protein
GEO sample: GSM1925501
Assay: DAP-seq on native, methylated leaf genomic DNA
Peaks: 7468
Target rule: peak summit from 1,000 bp upstream to 200 bp downstream of the gene start

Genes with a peak near their start (2435):
3BETAHSD/D1, A/N-InvD, AAE1, AAE5, AAP8, AAPT1, AARE, ABA1, ABAP1, ABCC1, ABCF1, ABCG43, ABF2, ABH1, ABP1, ABS2, ACA2, ACA3, ACAT2, ACD6, ACDO1, ACHT4, ACHT5, ACS4, ACT9,
ACX1, ACX2, ACX3, ACX4, ACX5, ADF2, ADT5, AFB2, AGAL1, AGL20, AGL23, AGL41, AGL61, AGP16, AGP21, AGP30, AHL1, AHL19, AHP2, AIG1, AIRP1, AIRP2, AK-HSDH II, AKINBETA1, AKR2,
AL4, ALA1, ALAAT2, ALB1, ALDH6B2, ALN, ALY2, ALY3, AMY3, ANK, APC11, APC6, APE2, APG10, APG7, APO1, APS1, ARA1, ARF17, ARFB1B, ARI8, ARL, ARLA1C, ARP1, ARR11,
ARR15, ARR3, ARR9, ASD1, ASE3, ASN1, AT-HSFA5, AT1G01170, AT1G01180, AT1G01490, AT1G01500, AT1G02380, AT1G02540, AT1G02550, AT1G02610, AT1G02620, AT1G02952, AT1G03100, AT1G03103, AT1G03220, AT1G03320, AT1G04470, AT1G04480, AT1G04555, AT1G05060,
AT1G05085, AT1G05291, AT1G05310, AT1G05577, AT1G05770, AT1G05780, AT1G06148, AT1G06210, AT1G06360, AT1G06890, AT1G07040, AT1G07135, AT1G07700, AT1G07750, AT1G07985, AT1G09400, AT1G09460, AT1G09500, AT1G09680, AT1G09890, AT1G09900, AT1G10000, AT1G10150, AT1G10740, AT1G10770,
AT1G10980, AT1G11230, AT1G11660, AT1G11920, AT1G12080, AT1G12190, AT1G12310, AT1G12320, AT1G12440, AT1G12810, AT1G13340, AT1G13448, AT1G13460, AT1G13609, AT1G13650, AT1G13720, AT1G14185, AT1G14200, AT1G14205, AT1G14210, AT1G14518, AT1G14755, AT1G14930, AT1G14940, AT1G15002,
AT1G15010, AT1G15015, AT1G15045, AT1G15120, AT1G15290, AT1G15610, AT1G15640, AT1G15650, AT1G15890, AT1G16080, AT1G16450, AT1G16840, AT1G17147, AT1G17410, AT1G17450, AT1G17540, AT1G17545, AT1G17820, AT1G17850, AT1G17860, AT1G18382, AT1G18485, AT1G18720, AT1G18780, AT1G18990,
AT1G19060, AT1G19070, AT1G19200, AT1G19394, AT1G19396, AT1G19397, AT1G19660, AT1G20300, AT1G20490, AT1G20600, AT1G20967, AT1G20970, AT1G21010, AT1G21500, AT1G21610, AT1G21722, AT1G21830, AT1G21835, AT1G21920, AT1G22065, AT1G22110, AT1G22120, AT1G22190, AT1G22330, AT1G22480,
AT1G22550, AT1G22630, AT1G22651, AT1G23050, AT1G23160, AT1G23230, AT1G23390, AT1G24130, AT1G24300, AT1G24420, AT1G24480, AT1G25230, AT1G25300, AT1G26450, AT1G26520, AT1G26580, AT1G26610, AT1G26680, AT1G26800, AT1G26815, AT1G26916, AT1G26930, AT1G27270, AT1G28090, AT1G28180,
AT1G28304, AT1G28530, AT1G28815, AT1G29418, AT1G29480, AT1G29640, AT1G29965, AT1G29980, AT1G30070, AT1G30475, AT1G30670, AT1G30830, AT1G30890, AT1G31040, AT1G31240, AT1G31660, AT1G31760, AT1G31950, AT1G31990, AT1G32030, AT1G32090, AT1G32172, AT1G32280, AT1G32630, AT1G32975,
AT1G33260, AT1G33700, AT1G34047, AT1G34070, AT1G34315, AT1G34575, AT1G34640, AT1G34770, AT1G35190, AT1G35430, AT1G35510, AT1G35614, AT1G35710, AT1G35780, AT1G35880, AT1G36675, AT1G36745, AT1G41920, AT1G42960, AT1G42980, AT1G43665, AT1G44094, AT1G44191, AT1G45163, AT1G45545,
AT1G47280, AT1G47380, AT1G47389, AT1G47730, AT1G47740, AT1G47830, AT1G48090, AT1G48170, AT1G48325, AT1G48390, AT1G48490, AT1G48990, AT1G49260, AT1G49290, AT1G49650, AT1G49920, AT1G49930, AT1G50040, AT1G50050, AT1G50060, AT1G50410, AT1G50470, AT1G50890, AT1G50930, AT1G51120,
AT1G51130, AT1G51230, AT1G51250, AT1G51400, AT1G51480, AT1G51650, AT1G52000, AT1G52100, AT1G52155, AT1G52220, AT1G52342, AT1G52710, AT1G52720, AT1G52810, AT1G52820, AT1G52860, AT1G52870, AT1G53010, AT1G53035, AT1G53039, AT1G53163, AT1G53285, AT1G53290, AT1G53420, AT1G53550,
AT1G53560, AT1G53760, AT1G54217, AT1G54410, AT1G54420, AT1G55152, AT1G55170, AT1G55475, AT1G55650, AT1G56040, AT1G56050, AT1G56220, AT1G56418, AT1G56500, AT1G57600, AT1G57775, AT1G59535, AT1G59880, AT1G59920, AT1G60060, AT1G60070, AT1G60750, AT1G60913, AT1G61590, AT1G61667,
AT1G61980, AT1G62210, AT1G62310, AT1G62320, AT1G62510, AT1G63105, AT1G63210, AT1G63295, AT1G63522, AT1G63530, AT1G63590, AT1G63790, AT1G64260, AT1G64490, AT1G64610, AT1G64870, AT1G65200, AT1G65270, AT1G65342, AT1G65990, AT1G66000, AT1G66300, AT1G66310, AT1G66460, AT1G66790,
AT1G67865, AT1G68140, AT1G68220, AT1G68250, AT1G68400, AT1G68490, AT1G68580, AT1G69090, AT1G69485, AT1G69510, AT1G69610, AT1G70190, AT1G70420, AT1G70680, AT1G70770, AT1G70780, AT1G70782, AT1G70990, AT1G71000, AT1G71250, AT1G71866, AT1G71970, AT1G71980, AT1G72010, AT1G72060,
AT1G72070, AT1G72200, AT1G72640, AT1G72645, AT1G72820, AT1G73200, AT1G73210, AT1G73480, AT1G73710, AT1G73750, AT1G73850, AT1G73920, AT1G74070, AT1G74470, AT1G74490, AT1G74830, AT1G74929, AT1G75090, AT1G75260, AT1G75360, AT1G75460, AT1G75590, AT1G75960, AT1G76110, AT1G76140,
AT1G76185, AT1G76290, AT1G76600, AT1G76728, AT1G76980, AT1G77020, AT1G77040, AT1G77700, AT1G77885, AT1G77932, AT1G78010, AT1G78265, AT1G78450, AT1G78740, AT1G78760, AT1G78820, AT1G78830, AT1G78850, AT1G78880, AT1G78882, AT1G78890, AT1G79060, AT1G80950, AT1G80960, AT1G80970,
AT2G01023, AT2G01250, AT2G01330, AT2G01580, AT2G02590, AT2G02835, AT2G02840, AT2G03040, AT2G03280, AT2G03290, AT2G03390, AT2G03410, AT2G03630, AT2G03750, AT2G03933, AT2G04190, AT2G04280, AT2G04360, AT2G04570, AT2G04750, AT2G04790, AT2G04795, AT2G04910, AT2G05320, AT2G05330,
AT2G05510, AT2G05645, AT2G06906, AT2G07200, AT2G07290, AT2G09388, AT2G09838, AT2G10921, AT2G10975, AT2G11778, AT2G11891, AT2G12405, AT2G13290, AT2G13547, AT2G14045, AT2G14290, AT2G14880, AT2G15340, AT2G15360, AT2G15560, AT2G15740, AT2G15950, AT2G15960, AT2G16015, AT2G16019,
AT2G16020, AT2G16050, AT2G16190, AT2G16250, AT2G16380, AT2G16586, AT2G16900, AT2G17033, AT2G17660, AT2G17880, AT2G18180, AT2G18670, AT2G18840, AT2G19290, AT2G19582, AT2G19780, AT2G20010, AT2G20050, AT2G20170, AT2G20515, AT2G20670, AT2G20760, AT2G20921, AT2G21110, AT2G21180,
AT2G21185, AT2G21187, AT2G21530, AT2G21580, AT2G22145, AT2G22482, AT2G22580, AT2G22650, AT2G22660, AT2G22790, AT2G22821, AT2G22880, AT2G22890, AT2G23020, AT2G23093, AT2G23118, AT2G23900, AT2G23970, AT2G24240, AT2G24530, AT2G24550, AT2G24670, AT2G24696, AT2G24830, AT2G24834,
AT2G24880, AT2G25697, AT2G25730, AT2G25780, AT2G25890, AT2G26030, AT2G26695, AT2G26800, AT2G27140, AT2G27200, AT2G27535, AT2G27730, AT2G27740, AT2G27770, AT2G27780, AT2G27950, AT2G28120, AT2G28220, AT2G28426, AT2G28580, AT2G28671, AT2G28680, AT2G28720, AT2G29290, AT2G29300,
AT2G30530, AT2G30600, AT2G30660, AT2G30740, AT2G31005, AT2G31035, AT2G31141, AT2G31410, AT2G31820, AT2G31990, AT2G32275, AT2G32280, AT2G32360, AT2G32470, AT2G32500, AT2G32550, AT2G32820, AT2G33051, AT2G33160, AT2G33255, AT2G33430, AT2G33793, AT2G33830, AT2G33930, AT2G33940,
AT2G34000, AT2G34185, AT2G34610, AT2G34620, AT2G34840, AT2G35070, AT2G35080, AT2G35090, AT2G35140, AT2G35155, AT2G35170, AT2G35680, AT2G35850, AT2G36500, AT2G36770, AT2G36835, AT2G36860, AT2G37035, AT2G37370, AT2G37435, AT2G37470, AT2G37478, AT2G37480, AT2G37580, AT2G37900,
AT2G37960, AT2G38410, AT2G38420, AT2G38570, AT2G38646, AT2G38690, AT2G38870, AT2G38950, AT2G39710, AT2G39920, AT2G40004, AT2G40110, AT2G40240, AT2G40500, AT2G40560, AT2G40570, AT2G40815, AT2G40955, AT2G41250, AT2G41390, AT2G41450, AT2G41600, AT2G41610, AT2G41730, AT2G41790,
AT2G41930, AT2G42150, AT2G42390, AT2G42640, AT2G42720, AT2G42835, AT2G42900, AT2G42955, AT2G43030, AT2G43261, AT2G43320, AT2G43465, AT2G43535, AT2G43850, AT2G44430, AT2G44920, AT2G45220, AT2G45710, AT2G46375, AT2G46550, AT2G46995, AT2G47120, AT2G47330, AT2G47340, AT3G01190,
AT3G01202, AT3G01230, AT3G01313, AT3G01316, AT3G01750, AT3G01800, AT3G01960, AT3G02490, AT3G02560, AT3G02640, AT3G02750, AT3G03000, AT3G03060, AT3G03776, AT3G04000, AT3G04184, AT3G04560, AT3G04721, AT3G05100, AT3G05150, AT3G05500, AT3G05730, AT3G05860, AT3G05910, AT3G05950,
AT3G06070, AT3G06150, AT3G06240, AT3G06330, AT3G06545, AT3G06840, AT3G06868, AT3G07030, AT3G07070, AT3G07270, AT3G07550, AT3G07660, AT3G07670, AT3G07750, AT3G08740, AT3G09020, AT3G09032, AT3G09035, AT3G09850, AT3G09863, AT3G09990, AT3G11385, AT3G11800, AT3G11870, AT3G12290,
AT3G12320, AT3G12460, AT3G12830, AT3G13040, AT3G13061, AT3G13062, AT3G13120, AT3G13140, AT3G13350, AT3G13433, AT3G13435, AT3G13437, AT3G13500, AT3G13662, AT3G13700, AT3G13800, AT3G13940, AT3G13950, AT3G14140, AT3G14185, AT3G14190, AT3G14240, AT3G14460, AT3G14470, AT3G14595,
AT3G14670, AT3G14910, AT3G14981, AT3G15055, AT3G15115, AT3G15250, AT3G15260, AT3G15440, AT3G15450, AT3G15530, AT3G15570, AT3G15585, AT3G15630, AT3G16220, AT3G16350, AT3G16680, AT3G16712, AT3G17570, AT3G17845, AT3G18170, AT3G18282, AT3G18450, AT3G19070, AT3G19080, AT3G19200,
AT3G19360, AT3G19515, AT3G19520, AT3G19540, AT3G19610, AT3G19660, AT3G19663, AT3G19920, AT3G20230, AT3G20362, AT3G20365, AT3G20380, AT3G20530, AT3G21330, AT3G21390, AT3G21400, AT3G21460, AT3G21465, AT3G21490, AT3G21650, AT3G22210, AT3G22230, AT3G22430, AT3G22550, AT3G22570,
AT3G23080, AT3G23270, AT3G23480, AT3G23650, AT3G23880, AT3G23950, AT3G23970, AT3G24060, AT3G24250, AT3G24542, AT3G24610, AT3G24612, AT3G24870, AT3G25290, AT3G25790, AT3G25910, AT3G25990, AT3G26510, AT3G26511, AT3G26720, AT3G26747, AT3G26855, AT3G26920, AT3G27140, AT3G27210,
AT3G27870, AT3G28040, AT3G28270, AT3G28440, AT3G28450, AT3G28480, AT3G28600, AT3G28710, AT3G28715, AT3G28850, AT3G28870, AT3G28880, AT3G28900, AT3G28990, AT3G29240, AT3G29270, AT3G29410, AT3G29633, AT3G29639, AT3G29720, AT3G30390, AT3G30768, AT3G30769, AT3G30770, AT3G30845,
AT3G33528, AT3G33530, AT3G42380, AT3G42570, AT3G42780, AT3G42800, AT3G43110, AT3G43180, AT3G43240, AT3G43540, AT3G43710, AT3G43750, AT3G43850, AT3G44330, AT3G44713, AT3G44810, AT3G45242, AT3G45252, AT3G45570, AT3G45990, AT3G46080, AT3G46240, AT3G46270, AT3G46370, AT3G46610,
AT3G46700, AT3G46850, AT3G46901, AT3G46920, AT3G46930, AT3G46960, AT3G47341, AT3G47800, AT3G48185, AT3G48200, AT3G48640, AT3G48710, AT3G48830, AT3G49070, AT3G49307, AT3G49320, AT3G49330, AT3G49450, AT3G49610, AT3G50020, AT3G50160, AT3G50300, AT3G50337, AT3G50720, AT3G51000,
AT3G51020, AT3G51057, AT3G51150, AT3G51230, AT3G51250, AT3G51320, AT3G51325, AT3G51930, AT3G52060, AT3G52070, AT3G52510, AT3G52941, AT3G52950, AT3G53190, AT3G53320, AT3G53330, AT3G53342, AT3G53365, AT3G53550, AT3G53770, AT3G53775, AT3G54210, AT3G54460, AT3G54500, AT3G54510,
AT3G55430, AT3G55485, AT3G55573, AT3G55580, AT3G55840, AT3G56320, AT3G56330, AT3G56480, AT3G56580, AT3G56880, AT3G56920, AT3G57750, AT3G57880, AT3G57950, AT3G57970, AT3G58030, AT3G58140, AT3G58320, AT3G58390, AT3G58690, AT3G58820, AT3G58920, AT3G59040, AT3G59070, AT3G59110,
AT3G59120, AT3G59180, AT3G59300, AT3G59480, AT3G59580, AT3G59620, AT3G59660, AT3G59670, AT3G59730, AT3G59940, AT3G60070, AT3G60080, AT3G60090, AT3G60370, AT3G60520, AT3G60647, AT3G60790, AT3G60972, AT3G61389, AT3G61390, AT3G61500, AT3G61763, AT3G61770, AT3G61900, AT3G62010,
AT3G62060, AT3G62070, AT3G62080, AT3G62450, AT3G62540, AT3G62550, AT3G62570, AT3G62930, AT3G62940, AT3G62950, AT3G63090, AT4G00234, AT4G00238, AT4G00305, AT4G00600, AT4G00695, AT4G00980, AT4G00985, AT4G01000, AT4G01090, AT4G01130, AT4G01330, AT4G01335, AT4G01460, AT4G01516,
AT4G01595, AT4G01600, AT4G01960, AT4G02210, AT4G02220, AT4G02550, AT4G02555, AT4G02733, AT4G02930, AT4G03038, AT4G03113, AT4G03165, AT4G03170, AT4G03580, AT4G03811, AT4G03827, AT4G03965, AT4G04190, AT4G04340, AT4G04404, AT4G04790, AT4G05060, AT4G05070, AT4G05071, AT4G05170,
AT4G05220, AT4G05230, AT4G05460, AT4G07515, AT4G08151, AT4G08160, AT4G08270, AT4G08310, AT4G08345, AT4G08395, AT4G08406, AT4G08410, AT4G08530, AT4G08630, AT4G08640, AT4G08670, AT4G08790, AT4G08949, AT4G09012, AT4G09070, AT4G09560, AT4G09647, AT4G10080, AT4G10470, AT4G10490,
AT4G10500, AT4G10890, AT4G10950, AT4G11000, AT4G11190, AT4G11400, AT4G11750, AT4G11810, AT4G11900, AT4G11990, AT4G12090, AT4G12100, AT4G12410, AT4G12530, AT4G12590, AT4G12810, AT4G12980, AT4G13495, AT4G13600, AT4G13790, AT4G13970, AT4G14103, AT4G14165, AT4G14200, AT4G14260,
AT4G14270, AT4G14490, AT4G14500, AT4G14530, AT4G14720, AT4G14780, AT4G14930, AT4G15050, AT4G15390, AT4G15430, AT4G15660, AT4G16410, AT4G16444, AT4G16563, AT4G16630, AT4G16840, AT4G17180, AT4G17250, AT4G17470, AT4G17486, AT4G17740, AT4G17850, AT4G17860, AT4G17940, AT4G18425,
AT4G18440, AT4G18500, AT4G18950, AT4G19180, AT4G19190, AT4G19460, AT4G19500, AT4G19580, AT4G19590, AT4G19760, AT4G19940, AT4G20820, AT4G20970, AT4G21620, AT4G21902, AT4G21920, AT4G22510, AT4G22517, AT4G22520, AT4G22580, AT4G22750, AT4G22820, AT4G22840, AT4G22850, AT4G23040,
AT4G23460, AT4G23470, AT4G23590, AT4G23610, AT4G23720, AT4G23860, AT4G24050, AT4G24380, AT4G24480, AT4G24974, AT4G25170, AT4G25690, AT4G25692, AT4G25940, AT4G26288, AT4G26540, AT4G26820, AT4G26870, AT4G27130, AT4G27290, AT4G27340, AT4G27450, AT4G27700, AT4G28080, AT4G28230,
AT4G28360, AT4G28397, AT4G28430, AT4G28770, AT4G28775, AT4G28780, AT4G28990, AT4G29120, AT4G29390, AT4G29654, AT4G29960, AT4G30000, AT4G30040, AT4G30470, AT4G30680, AT4G30690, AT4G31040, AT4G31050, AT4G31330, AT4G31355, AT4G31620, AT4G32080, AT4G32250, AT4G32480, AT4G32950,
AT4G33110, AT4G33120, AT4G33280, AT4G33930, AT4G33940, AT4G33945, AT4G34770, AT4G35130, AT4G35150, AT4G35670, AT4G35725, AT4G35730, AT4G35750, AT4G36230, AT4G36245, AT4G36390, AT4G36790, AT4G36980, AT4G37220, AT4G37250, AT4G37432, AT4G37440, AT4G37700, AT4G38490, AT4G38670,
AT4G38690, AT4G38870, AT4G39530, AT4G39580, AT4G39675, AT4G39838, AT4G40011, AT5G01610, AT5G02000, AT5G02021, AT5G02160, AT5G02460, AT5G02650, AT5G02940, AT5G03310, AT5G03560, AT5G04000, AT5G04010, AT5G04460, AT5G04920, AT5G05113, AT5G05120, AT5G05200, AT5G05360, AT5G05965,
AT5G06050, AT5G06370, AT5G06380, AT5G06490, AT5G06560, AT5G06610, AT5G06700, AT5G07170, AT5G08075, AT5G08350, AT5G08390, AT5G08391, AT5G08400, AT5G08520, AT5G08580, AT5G09445, AT5G09510, AT5G10150, AT5G10350, AT5G10650, AT5G10950, AT5G11020, AT5G11280, AT5G11700, AT5G11710,
AT5G12060, AT5G12880, AT5G12900, AT5G12950, AT5G12960, AT5G13825, AT5G14050, AT5G14105, AT5G14110, AT5G14370, AT5G14470, AT5G14480, AT5G14510, AT5G14580, AT5G15140, AT5G15220, AT5G15280, AT5G15320, AT5G16140, AT5G16330, AT5G16375, AT5G16410, AT5G16420, AT5G16500, AT5G16567,
AT5G16650, AT5G16680, AT5G16890, AT5G16960, AT5G17500, AT5G17570, AT5G17650, AT5G17960, AT5G18940, AT5G19090, AT5G19130, AT5G19190, AT5G19270, AT5G19473, AT5G19950, AT5G20030, AT5G20100, AT5G20160, AT5G20225, AT5G20580, AT5G20790, AT5G20810, AT5G20860, AT5G20950, AT5G21030,
AT5G21222, AT5G22040, AT5G22520, AT5G22700, AT5G22730, AT5G22760, AT5G22920, AT5G22990, AT5G23950, AT5G23989, AT5G24070, AT5G24205, AT5G24210, AT5G24260, AT5G24340, AT5G24370, AT5G24480, AT5G24490, AT5G24570, AT5G24890, AT5G25040, AT5G25310, AT5G25400, AT5G25940, AT5G26130,
AT5G26146, AT5G26220, AT5G26250, AT5G26270, AT5G26620, AT5G26630, AT5G27440, AT5G27530, AT5G27770, AT5G27790, AT5G27800, AT5G27850, AT5G27967, AT5G28465, AT5G28491, AT5G28740, AT5G29560, AT5G34882, AT5G35120, AT5G35405, AT5G35430, AT5G35480, AT5G35560, AT5G35910, AT5G35930,
AT5G36930, AT5G37380, AT5G37560, AT5G37730, AT5G37980, AT5G38212, AT5G38290, AT5G38440, AT5G38590, AT5G38710, AT5G38830, AT5G38850, AT5G38940, AT5G39080, AT5G39630, AT5G39645, AT5G39890, AT5G40348, AT5G41100, AT5G41170, AT5G41320, AT5G41690, AT5G42320, AT5G42460, AT5G42470,
AT5G42490, AT5G42530, AT5G42620, AT5G42910, AT5G43520, AT5G43535, AT5G43540, AT5G43830, AT5G44080, AT5G44260, AT5G44575, AT5G44660, AT5G44690, AT5G44830, AT5G45220, AT5G45520, AT5G45660, AT5G45973, AT5G45990, AT5G46010, AT5G46040, AT5G46430, AT5G46550, AT5G46560, AT5G46600,
AT5G46680, AT5G46770, AT5G46840, AT5G47380, AT5G47390, AT5G47480, AT5G47690, AT5G47900, AT5G48340, AT5G48412, AT5G48590, AT5G48760, AT5G48775, AT5G48790, AT5G49120, AT5G49152, AT5G49320, AT5G49440, AT5G49448, AT5G49525, AT5G49600, AT5G49640, AT5G50060, AT5G50310, AT5G50340,
AT5G50345, AT5G50860, AT5G51030, AT5G51080, AT5G51105, AT5G51390, AT5G51590, AT5G51680, AT5G51795, AT5G51910, AT5G51970, AT5G52010, AT5G52020, AT5G52130, AT5G52160, AT5G52700, AT5G52780, AT5G52815, AT5G52820, AT5G52880, AT5G53320, AT5G53330, AT5G53540, AT5G53570, AT5G53592,
AT5G53635, AT5G53710, AT5G53720, AT5G53810, AT5G53840, AT5G54350, AT5G54540, AT5G54569, AT5G54585, AT5G54890, AT5G55132, AT5G55520, AT5G55530, AT5G55640, AT5G55650, AT5G55660, AT5G55690, AT5G55830, AT5G55970, AT5G56040, AT5G56075, AT5G56100, AT5G56200, AT5G56325, AT5G56400,
AT5G56430, AT5G56850, AT5G56865, AT5G57170, AT5G57181, AT5G57400, AT5G57640, AT5G57650, AT5G57655, AT5G57770, AT5G57815, AT5G58340, AT5G58390, AT5G58720, AT5G58784, AT5G58787, AT5G59100, AT5G59105, AT5G59330, AT5G59410, AT5G59700, AT5G59960, AT5G60680, AT5G60760, AT5G60800,
AT5G60930, AT5G61445, AT5G61590, AT5G61620, AT5G61830, AT5G62340, AT5G62570, AT5G62576, AT5G62627, AT5G62750, AT5G63070, AT5G63250, AT5G63260, AT5G63480, AT5G63490, AT5G63500, AT5G63520, AT5G63740, AT5G63940, AT5G64250, AT5G64395, AT5G64400, AT5G64460, AT5G65030, AT5G65120,
AT5G65166, AT5G65205, AT5G65207, AT5G65360, AT5G65370, AT5G65620, AT5G65660, AT5G65880, AT5G65900, AT5G66053, AT5G66590, AT5G67488, AT5MAT, ATB' ALPHA, ATERDJ2A, ATG2, ATG8B, ATG8E, ATG8F, ATGA2OX1, ATHM3, ATI2, ATL15, ATL2, ATL9,
ATM2, ATMDAR2, ATPD, ATPMEPCRC, ATSAC1, ATTPS6, ATXRCC1, AVP1, AXR4, BASS2, BBC1, BBD1, BBX14, BBX27, BBX28, BBX29, BCB, BGAL10, BGAL4, BGAL7, BGAL8, BGAL9, BGLU1, BGLU16, BGLU17,
BGLU22, BGLU36, BGLU45, BGLU8, bHLH38, BIP1, BIP2, BKI1, BLH6, BMY3, BRC1, BRCC36A, BRS1, BRX-LIKE3, BSK2, BT2, BT4, BT5, BTF3, BUB3.1, BXL1, bZIP1, BZIP49, CA1, CAB1,
CAB2, CAMBP25, CAO, CARA, CAT1, CB5-E, CBF1, CBF2, CBL9, CBP20, CcdA, CCL, CCR4, CDC6, CDPK19, CDT1A, CEG, CGA1, CHI, CHL, CHX15, CHX17, CHX9, CIA2, CID11,
CID3, CID9, CIL, CIP8, CIPK13, CIPK17, CIPK21, CIPK23, CJD1, CKI1, CKL13, ckl4, CKS, CKX2, CLASP, CLC-A, CLC-E, CLE2, CLE40, CLPP3, CLS, CML30, COBL7, COR27, COX6B,
CP12-2, CPK14, CPK16, CPK27, CPK31, CPN60B, Cpn60beta2, CPSF100, CRK28, CRK42, CRLK1, CRR3, CRU3, CRY1, CRY2, CSI1, CSLB02, CSLG3, CSR1, CSY1, CSY2, CTC1, CWINV2, cwINV4, CXE13,
CXE17, CXE20, CYCA3;1, CYCA3;4, CYCD3;1, CYCD4;2, CYCT1;3, CYP38, CYP702A1, CYP705A32, CYP706A5, CYP707A1, CYP709B3, CYP71, CYP718, CYP71A23, CYP71B12, CYP71B16, CYP71B2, CYP724A1, CYP72A8, CYP76C6, CYP77A5P, CYP78A6, CYP79A2,
CYP79F1, CYP81F4, CYP89A3, CYP89A6, CYP90D1, CYP94D2, CYP96A8, CZF1, DAU2, DAZ1, DCL4, DEG10, DEK1, DET1, DGR2, DHNAT1, DIN10, DIN11, DIN2, DIN4, DIN9, DIP2, DIS2, DiT2.2, DJ1F,
DL1B, DL3, DML2, DMT2, DOF4.7, DOT3, E1 ALPHA, EB1B, ECI1, ECIP1, ECT4, ECT8, EDA12, EDE1, EDS1, EHD2, EID1, EIF2, ELF3, EM1, emb1211, EMB1865, emb2394, emb2746, EMB2761,
EMB2775, EMB3108, EMB3111, EMB3123, ENDO5, ERD14, ERD15, ERDL6, ERF73, ESL1, ESP1, ETR1, EXL5, EXO, EXO70D2, EXO70E1, EXO70G2, EXPA5, F3H, FAD5, FBA4, FBA5, FBA6, FBA7, FBW2,
FED A, Fes1C, FH4, FIP1, FK, FKBP13, FLA6, FOLK, FPF1, FRO5, FRO6, FRO7, FSD1, FTRA2, FTSH12, FUR1, FUT11, FUT2, FVE, FYPP1, G1, G6PD1, GA20OX1, GA20OX4, GA20OX5,
GAPA, GAPA-2, GAT1_2.1, GATA14, GATA29, GATA3, GATA5, GATA7, GATL3, GBF1, GBF2, GDC1, GDPD3, GDU5, GER3, GEX2, GGPS1, GH9B16, GH9B17, GHS1, GID1C, GL2, GlcNAc1pUT1, GLL22, GLR3.4,
GLT1, GLTP1, GLYI4, GolS10, GolS5, GOS11, GP ALPHA 1, GPAT1, GPX1, GRF11, GRF2, GRIK1, GRP-3, GSL05, GSL8, GSR2, GSTF5, GT-1, GT13, GUS1, GXM3, HA4, HAK5, HAT2, HB-2,
HB1, HB22, HB30, HB31, HCF243, HCS1, HDG11, HDG3, HEXO3, HFR1, HIPP21, HK2, HMG1, HMGS, HMT3, HOL2, Hop1, HPY2, HR4, HSFA1E, HSFA2, HSFA6A, HSL1, HSP17.4, HSPRO2,
HT1, HTA7, HVA22C, HVA22E, HVA22G, HVA22J, HXK1, I-2, IBR3, ICL, IDD2, IMP4, INT1, INT4, INV-E, IQD10, iqd2, IQD28, IREG2, IRX3, ISA3, IWS2, J11, J3, J8,
JAL22, KAPP, KAT5, KCS5, KELP, KNAT1, KRP2, KT1, KUF1, LACS1, LACS4, LAF1, LAP1, LAP5, LARP1a, LBD27, LBD41, LBD7, LCR17, LCR20, LCR21, LCR24, LCR30, LCR37, LCR44,
LCR56, LCR60, LCR73, LCR8, LDL3, LEA, LETM1, LFY, LGT8, LHCA2, LHCA4, LHCB2.2, LHCB3, LHCB4.1, LHCB4.2, LHCB4.3, LHCB5, LigB, LIN2, LOG1, LOG7, LOS1, LOX3, LP1, LpxB,
LQY1, LRS1, LSD1, LSM8, LTO1, LTP5, LTP6, LUP5, M10, MAP2A, MAP70-5, MAPKKK14, MAPKKK16, MAPKKK6, MAX2, MCC1, MCM3, MEB1, MED19A, MEE13, MEE14, MEE27, MEE51, MEE62, MEF21,
MEI1, MEO, MES8, Mfl1, MGL, MGT5, MHX, MIOX2, MIOX4, MIR156f, MIR157b, MIR319b, MIR397a, MIR404, MIR417, MIR418, MIR774a, MIR833a, MIR845a, MIR852, MIR859, MIR861, MIR865, MIR869, MKK9,
ML4, MLO14, MLP31, MLP43, MLS, MORF3, MPK14, MPK16, MPK17, MPK18, MPK19, MPK20, MPK7, MRL7, MRL7-L, MRU1, MSRA5, MT1C, MTHFR1, mtLPD1, MYB110, MYB21, MYB22, MYB24, MYB27,
MYB53, MYB78, MYB82, MYB87, MYB99, MYBL2, NAC006, NAC007, NAC046, NAC052, NAC088, NAC089, NAC093, NAC13, NAI1, NAP, NCED2, NEK2, NF-YA8, NF-YB10, NF-YB3, NF-YC10, NF-YC4, NF-YC7, NFD1,
NFD2, NFS1, NFXL2, NGA3, NHL12, NHL2, NHO1, NiaP, NIC1, NIP1;2, NIP2, NOI, NOV, NPQ6, NPU, NRPB7, NRT1.8, NSH3, NTF2A, NTL8, NTMC2T6.2, NUDT11, NUDT17, NUDT20, NUDT21,
NYC1, OEP7, OFP3, OFP9, OLI2, ORC3, ORP3C, OVA5, OVA6, OXS3, P5CS1, PAC1, PAI3, PAL4, PAP85, PAT2, PBB1, PBP1, PCK2, PCME, PCR1, PDE312, PDE334, PDF1.4, PDF2.1,
PDIL5-3, PDK, PER4, PFA-DSP3, PFD6, PFK6, PGL1, PGLCT, PGSIP5, PHB1, PHB3, PHF1, PHS1, PHT1;9, PIF4, PIFI, PIN6, PIRL5, PIRL9, PKS4, PKT3, PLDALPHA1, PLDDELTA, PLP8, PLPB,
PMAT1, PMP22, PMT2, PMT6, PNC2, PnsB4, PnsB5, PnsL1, PORA, PORB, PP2-A11, PP2-A12, PP2C74, PPa4, PPCK1, PPT2, PR4, PRA1.B3, PRA1.F4, PRH75, PRK, PRORP3, PRP40A, PSAD-1, PSAH2,
PSAL, PSAN, PSB27, PSBQ-2, PSBTN, PSBW, PSBX, PSD2, PSF1, PSRP2, PSRP5, PTAC13, PTAC6, PTB3, PTR2, PTR5, PTR6, PUB22, PUB8, PUM15, PUM23, PUM24, PUP1, PUP18, PUP2,
PUP3, PUX2, PXMT1, PYK10, PYL10, PYL7, QSOX1, QUA3, RAB7A, RAB8, RABA1g, RABA4C, RABG3A, RABG3E, RAD5, RALFL12, RAP2.10, RAP2.2, RAV2, RBCS2B, RBCS3B, RbcX1, RBL, RBL1, RBOHD,
RBP1, RCA, RCAR3, RCE1, RD19, RD20, RD21A, RD21B, REN1, REP, RHS8, RID3, RIE1, RIK, RKD1, RL2, RLK902, RLM1, RLP27, RLP31, RLP4, RMA1, RMA2, RMA3, ROF1,
RP1, RPA2, RPL15, RPL24, RPS19, RR17, RR3, RSH2, RTFL10, RTFL12, RTFL14, RTFL21, RTL1, RUB3, RUG3, SAB, SAF1, SAMC2, SAMTL, SAR1, SARK, SBH1, SBP3, SBT1.3, SCL1,
SCO1, SCPL13, SCPL27, scpl30, SCRL20, SCRL5, SDC, SDG2, SDG37, SDG4, SDHAF2, SDS, SECE1, SEN1, SEOR1, SEP2, SERAT2;1, SERK4, SESA1, SESA5, SFP1, SFR2, SHA1, SHH2, SIG4,
SIP1, SIS, SK2, SKIP1, sks17, sks5, sks8, SLT1, SmD3, SMP1, SNAP33, SNG1, SNL3, SNRK2-8, SNRK2.1, SNRK2.10, SNX1, SOS4, SOS5, SOUL-1, SPDS3, SPP1, SPX1, SQE6, SSP,
SSR16, STI, STIPL1, STP1, STP2, STP4, STP6, STS, STY1, STY17, SUC2, SUC9, SULTR2;1, SULTR3;5, SUO, SUS1, SUVH5, SUVH7, SUVH9, SUVR5, SWEET8, SYP112, TAF5, TAFII15, TAR1,
TAS1B, TBL12, TBL20, TBL5, TBL7, TCH4, TCL2, TDT, TES, TET15, TET8, TGA9, TH8, THFS, THY-1, TI1, Tic22-IV, TIM9, TLP1, TLP2, TLP7, TLP9, TO1, TOM20-1, TOP1ALPHA,
TPR12, TPR8, TPS10, TPS12, TPS13, TPS21, TPS8, TPS9, TPX1, TRB2, TRFL7, TRN2, TSD2, TTG1, TTN5, TUA5, Tudor1, U4.2, U6-29, UBC5, UBC8, UBL5, UBP1, UBP22, UBQ1,
UBQ10, UBQ11, UGD1, UGE1, UGE2, UGE3, UGT73D1, UGT74D1, UGT78D2, UGT85A1, UK/UPRT1, UMAMIT10, UMAMIT13, UMAMIT19, UMAMIT46, UMAMIT6, UPB1, UPL5, UPS1, UTR1, UVH3, UVR8, VAG2, VEL1, VLN1,
VOZ2, VPS2.2, WCRKC1, WIH1, WIH2, WIN1, WNK7, WNK9, WOX7, WOX8, WPP2, WRKY22, WRKY31, WRKY39, WRKY42, WRKY6, WRKY61, WRKY62, WRKY70, WRKY75, XBAT35, XEG113, XID, XRN4, XTH29,
XTH3, XTH31, YUC2, ZCF125, ZCW7, ZF2, ZIF1, ZIP12, ZW18, ZW2
